Organism: Homo sapiens
Source: DIANA-TarBase v9

Targets supported by HITS-CLIP (249):
DNAJC30, ZFHX3, PRICKLE2, ADPRH, CPEB2, TAOK3, TTC17, RYR2, PDIA3, ZMYM4, IRGQ, MED23, MAPK8, CALB2, CDC42SE2, MEGF9, ENPP4, XYLT1, KCNK10, ITGB8, CASD1, ABCB10, NSD1, RC3H1, PURA,
ENSG00000260170, FEM1C, SREK1IP1, PLCB4, ARID4B, ARHGAP20, SKI, MYT1L, REV1, COL11A1, IRF6, YPEL4, KIDINS220, JAKMIP3, DICER1, CXXC4, TP53BP1, SOS1, ABCA5, FOXN3, GALNT11, PIK3R3, LEMD3, DPY19L4, YPEL5,
ALDH5A1, WDR44, PIGF, MYEF2, IRF2BP2, ENSG00000273734, HIPK3, C3orf70, IVNS1ABP, ADAMTS19, STARD13, USP53, CYB561D1, HECTD2, TRPC1, RABL2B, VPS13D, FAT3, CORO2B, ERCC4, GPM6A, PDE4B, RASA1, NAA15, VPS8,
ERG, CFAP298-TCP10L, SLC5A3, MAST4, TF, KIF1B, ANO4, ACSL4, ENSG00000285542, STEAP2, SLC25A16, NOVA1, PSME4, FOXK1, C2CD2L, HCK, CDC73, WBP4, P3R3URF-PIK3R3, ADCY1, TTC8, SPTY2D1, SUGP2, SFT2D2, RP2,
ARK2N, KANSL1, SPPL2B, PCMTD1, RUNX1T1, ZNF280B, ELAVL2, RAB3GAP1, TAC1, MTX3, PIK3R1, ZNF711, CCNT2, SESTD1, BLTP1, SNX27, SETX, SLC18B1, XPR1, LEPR, LDB2, LIN7C, ANKS1B, YLPM1, ATXN2,
EEA1, SLC41A2, PALS2, STYX, PTPRZ1, ZNF507, HECW2, LRFN5, CSMD1, FOXO3, MGAT5, NME5, SLITRK4, IKZF5, EP300, FAM13C, WASHC4, TAB3, ATRNL1, ZIC5, BTRC, CACNB2, CADM4, ABHD6, STXBP5L,
NALCN, CREBRF, ASH1L, PDZD2, IPMK, CLASP2, CRKL, FGL2, GNAQ, ODR4, PIAS1, ADGRL2, PPOX, PKD2, SYNE2, CHUK, FNBP1L, STX16-NPEPL1, AFTPH, RNF44, RETREG3, CACNA2D1, LNX1, MYO9A, RAB23,
LRP1B, TBC1D15, INPP4A, DNAAF9, ENSG00000289700, EXOC4, DACH2, TAGLN3, SCN2A, ESRRG, PI4KA, PCCA, MAGI1, ARFGEF1, NAA25, IFT172, SOCS5, RPS6KC1, DAAM1, B3GALNT1, CADM2, DPP6, GPRIN3, CDH11, PREX2,
AKIRIN2, USP9Y, CLYBL, ZNF281, CNTNAP5, MINDY3, SYNGAP1, GNAO1, EVI5, GAD1, MOSMO, SLC12A5, WDR7, NFAT5, ADGRB3, GDA, SLC24A3, AGBL4, GPSM2, FZD4, ARHGAP26, SEZ6L, FBXO38, RAB3B, ZEB2,
SLC22A23, TMEM178B, SLC4A10, RALBP1, SOX9, SESN3, INO80D, SIRT1, TMF1, KIAA1217, CNTNAP4, KLC4, BAZ2B, NCAM1, SNX13, SATB1, ABHD13, CTNNA2, VPS13C, TRIB2, BTG2, PRMT9, LIG4, RGS14

Targets supported by HITS-CLIP, sRNA-Seq (141):
- SELENOT (selenoprotein T)
- RCN2 (reticulocalbin 2)
- PYGL (glycogen phosphorylase L)
- INO80C (INO80 complex subunit C)
- RBM5 (RNA binding motif protein 5)
- CUL4B (cullin 4B)
- GHITM (growth hormone inducible transmembrane protein)
- PDCD6IP (programmed cell death 6 interacting protein)
- SMC2 (structural maintenance of chromosomes 2)
- PCBP2 (poly(rC) binding protein 2)
- ARV1 (ARV1 fatty acid homeostasis modulator)
- SP1 (Sp1 transcription factor)
- SLC35B1 (solute carrier family 35 member B1)
- GSTZ1 (glutathione S-transferase zeta 1)
- CPD (carboxypeptidase D)
- SMU1 (SMU1 DNA replication regulator and spliceosomal factor)
- MYO1B (myosin IB)
- VDAC1 (voltage dependent anion channel 1)
- CCDC47 (coiled-coil domain containing 47)
- CELF1 (CUGBP Elav-like family member 1)
- RAB1A (RAB1A, member RAS oncogene family)
- ZFR (zinc finger RNA binding protein)
- TMEM33 (transmembrane protein 33)
- RABGAP1 (RAB GTPase activating protein 1)
- PSMB6 (proteasome 20S subunit beta 6)
- STRAP (serine/threonine kinase receptor associated protein)
- ECPAS (Ecm29 proteasome adaptor and scaffold)
- PSMD6 (proteasome 26S subunit, non-ATPase 6)
- CTSC (cathepsin C)
- HIPK1 (homeodomain interacting protein kinase 1)
- LRPPRC (leucine rich pentatricopeptide repeat containing)
- APPBP2 (amyloid beta precursor protein binding protein 2)
- TMED10 (transmembrane p24 trafficking protein 10)
- KLF10 (KLF transcription factor 10)
- SSB (small RNA binding exonuclease protection factor La)
- LAPTM4B (lysosomal protein transmembrane 4 beta)
- ATG7 (autophagy related 7)
- UBR4 (ubiquitin protein ligase E3 component n-recognin 4)
- NADK2 (NAD kinase 2, mitochondrial)
- SNX6 (sorting nexin 6)
- UBE3A (ubiquitin protein ligase E3A)
- HSP90B1 (heat shock protein 90 beta family member 1)
- CYFIP1 (cytoplasmic FMR1 interacting protein 1)
- DEK (DEK proto-oncogene)
- ELL2 (elongation factor for RNA polymerase II 2)
- MACF1 (microtubule actin crosslinking factor 1)
- GOLPH3 (golgi phosphoprotein 3)
- CTCF (CCCTC-binding factor)
- MLST8 (MTOR associated protein MLST8)
- PSMC6 (proteasome 26S subunit, ATPase 6)
- APP (amyloid beta precursor protein)
- RPL23A (ribosomal protein L23a)
- MTOR (mechanistic target of rapamycin kinase)
- LYPLA1 (lysophospholipase 1)
- TVP23B (trans-golgi network vesicle protein 23 homolog B)
- DHX40 (DEAH-box helicase 40)
- HNRNPH2 (heterogeneous nuclear ribonucleoprotein H2)
- KIF2A (kinesin family member 2A)
- GOLGA4 (golgin A4)
- CPLX2 (complexin 2)
- MTREX (Mtr4 exosome RNA helicase)
- ZFP36L2 (ZFP36 like 2 zinc finger CCCH-type)
- METTL9 (methyltransferase 9, His-X-His N1(pi)-histidine)
- ZFAND5 (zinc finger AN1-type containing 5)
- FMR1 (fragile X messenger ribonucleoprotein 1)
- ATP2A2 (ATPase sarcoplasmic/endoplasmic reticulum Ca2+ transporting 2)
- RPF1 (ribosome production factor 1 homolog)
- SQOR (sulfide quinone oxidoreductase)
- SLC38A1 (solute carrier family 38 member 1)
- HECTD1 (HECT domain E3 ubiquitin protein ligase 1)
- FAR1 (fatty acyl-CoA reductase 1)
- CALU (calumenin)
- HNRNPC (heterogeneous nuclear ribonucleoprotein C)
- EIF2A (eukaryotic translation initiation factor 2A)
- GLUL (glutamate-ammonia ligase)
- SLC29A1 (solute carrier family 29 member 1 (Augustine blood group))
- AMD1 (adenosylmethionine decarboxylase 1)
- TEAD1 (TEA domain transcription factor 1)
- PKN2 (protein kinase N2)
- PPL (periplakin)
- PDXK (pyridoxal kinase)
- SAR1A (secretion associated Ras related GTPase 1A)
- LOC128125822 (uncharacterized LOC128125822)
- RPL11 (ribosomal protein L11)
- CLPTM1 (CLPTM1 regulator of GABA type A receptor forward trafficking)
- CNOT1 (CCR4-NOT transcription complex subunit 1)
- PYGB (glycogen phosphorylase B)
- TRMT112 (tRNA methyltransferase activator subunit 11-2)
- MTERF3 (mitochondrial transcription termination factor 3)
- HERC4 (HECT and RLD domain containing E3 ubiquitin protein ligase 4)
- CFAP298 (cilia and flagella associated protein 298)
- SRSF11 (serine and arginine rich splicing factor 11)
- VAPB (VAMP associated protein B and C)
- SAP18 (Sin3A associated protein 18)
- DERA (deoxyribose-phosphate aldolase)
- CCND1 (cyclin D1)
- ZMYND11 (zinc finger MYND-type containing 11)
- PTPRK (protein tyrosine phosphatase receptor type K)
- SF3B1 (splicing factor 3b subunit 1)
- UBE2Q1 (ubiquitin conjugating enzyme E2 Q1)
- PUM2 (pumilio RNA binding family member 2)
- PPM1A (protein phosphatase, Mg2+/Mn2+ dependent 1A)
- AP3B1 (adaptor related protein complex 3 subunit beta 1)
- PSMD11 (proteasome 26S subunit, non-ATPase 11)
- CHERP (calcium homeostasis endoplasmic reticulum protein)
- BTBD10 (BTB domain containing 10)
- RAP1GDS1 (Rap1 GTPase-GDP dissociation stimulator 1)
- UPF3A (UPF3A regulator of nonsense mediated mRNA decay)
- AMFR (autocrine motility factor receptor)
- ABCG2 (ATP binding cassette subfamily G member 2 (JR blood group))
- BMI1 (BMI1 proto-oncogene, polycomb ring finger)
- ACTN4 (actinin alpha 4)
- RNF19A (ring finger protein 19A, RBR E3 ubiquitin protein ligase)
- DDX17 (DEAD-box helicase 17)
- SGK1 (serum/glucocorticoid regulated kinase 1)
- NASP (nuclear autoantigenic sperm protein)
- DAPK1 (death associated protein kinase 1)
- CLTC (clathrin heavy chain)
- PPP1CC (protein phosphatase 1 catalytic subunit gamma)
- IPO8 (importin 8)
- ASAH1 (N-acylsphingosine amidohydrolase 1)
- MSMO1 (methylsterol monooxygenase 1)
- IPO5 (importin 5)
- MFN2 (mitofusin 2)
- MYO6 (myosin VI)
- MMADHC (metabolism of cobalamin associated D)
- MEMO1 (mediator of cell motility 1)
- NIPBL (NIPBL cohesin loading factor)
- BLTP2 (bridge-like lipid transfer protein family member 2)
- NRAS (NRAS proto-oncogene, GTPase)
- SF3B6 (splicing factor 3b subunit 6)
- GTF3C3 (general transcription factor IIIC subunit 3)
- STX16 (syntaxin 16)
- PSMA4 (proteasome 20S subunit alpha 4)
- DDX46 (DEAD-box helicase 46)
- SPATS2L (spermatogenesis associated serine rich 2 like)
- C5orf24 (chromosome 5 open reading frame 24)
- DDX3Y (DEAD-box helicase 3 Y-linked)
- CSNK2B (casein kinase 2 beta)
- MAN1A2 (mannosidase alpha class 1A member 2)
- ARL8B (ARF like GTPase 8B)

microRNA: hsa-miR-154-3p
